Disease: erythrokeratodermia variabilis et progressiva 6
Species: Mus musculus
Database: Alliance of Genome Resources disease annotations
Description: An erythrokeratodermia variabilis that is characterized by erythematous hyperkeratotic plaques that develop within the first year of life, beginning on distal extremities and progressing to involve the face, wrists, and ankles, with sparing of volar surfaces and that has material basis in heterozygous mutation in the TRPM4 gene on chromosome 19q13.
Identifier: DOID:0080766
Synonyms: EKVP6
Parent terms: is a erythrokeratodermia variabilis; is a autosomal dominant disease
Evidence codes: IEA electronic annotation

Associated genes (1):
- Trpm4 (transient receptor potential cation channel, subfamily M, member 4): implicated via orthology, IEA based on TRPM4 (Hsa)
